# TAF3 (TATA-box binding protein associated factor 3) (part 1 of 3)

Organism: Homo sapiens
Source: TFLink, small- and large-scale evidence

Targets (10575):
AAAS, AACS, AAGAB, AAK1, AAMDC, AAMP, AANAT, AAR2, AARS1, AARS2, AARSD1, AASDH, ABAT, ABCA3, ABCA5, ABCA7, ABCB10, ABCB6, ABCB7, ABCB8, ABCB9, ABCC10, ABCC11, ABCC2, ABCC3,
ABCC4, ABCC5, ABCD1, ABCD3, ABCD4, ABCE1, ABCF1, ABCF2, ABCF3, ABCG4, ABHD10, ABHD11, ABHD12, ABHD13, ABHD14A, ABHD14A-ACY1, ABHD14B, ABHD15, ABHD17A, ABHD17B, ABHD17C, ABHD18, ABHD2, ABHD3, ABHD4,
ABHD5, ABHD6, ABI1, ABI2, ABITRAM, ABL1, ABL2, ABLIM1, ABLIM2, ABLIM3, ABR, ABRACL, ABRAXAS1, ABRAXAS2, ABT1, ABTB1, ABTB2, ABTB3, ACAA1, ACAA2, ACACA, ACAD10, ACAD11, ACAD8, ACAD9,
ACADM, ACADS, ACADSB, ACADVL, ACAP2, ACAT1, ACAT2, ACBD3, ACBD4, ACBD5, ACBD6, ACCS, ACD, ACE, ACER2, ACER3, ACIN1, ACKR2, ACLY, ACO1, ACO2, ACOT11, ACOT13, ACOT7, ACOT8,
ACOT9, ACOX1, ACOX2, ACOX3, ACOXL, ACP1, ACP2, ACP6, ACP7, ACSF2, ACSF3, ACSL3, ACSL6, ACSS2, ACTA2, ACTG1, ACTL6A, ACTMAP, ACTN1, ACTN3, ACTN4, ACTR10, ACTR1A, ACTR1B, ACTR2,
ACTR3, ACTR3B, ACTR3C, ACTR5, ACTR6, ACTR8, ACTRT3, ACVR1, ACVR1B, ACVR1C, ACVR2A, ACVR2B, ACY1, ACY3, ACYP1, ACYP2, ADA, ADAM10, ADAM15, ADAM17, ADAM19, ADAM22, ADAM9, ADAMTS10, ADAMTS14,
ADAMTS15, ADAMTS17, ADAMTS7, ADAMTSL4, ADAP1, ADAP2, ADAR, ADARB1, ADAT1, ADAT2, ADAT3, ADCK1, ADCK2, ADCY3, ADCY6, ADCY7, ADCY9, ADD1, ADD3, ADGRA3, ADGRB2, ADGRE2, ADGRE3, ADGRF1, ADGRF3,
ADGRG6, ADGRL1, ADGRV1, ADH5, ADHFE1, ADI1, ADIPOR1, ADIPOR2, ADIRF, ADISSP, ADK, ADM, ADNP, ADNP2, ADO, ADORA2A, ADORA2B, ADPGK, ADPRHL1, ADPRM, ADPRS, ADRA2B, ADRA2C, ADRB1, ADRM1,
ADSL, ADSS1, ADSS2, AEBP2, AEN, AFAP1, AFAP1L1, AFDN, AFF1, AFF4, AFG1L, AFG2A, AFG2B, AFG3L2, AFMID, AFTPH, AGA, AGAP1, AGAP2, AGAP3, AGBL3, AGFG1, AGFG2, AGK, AGL,
AGO2, AGO3, AGO4, AGPAT1, AGPAT2, AGPAT3, AGPAT4, AGPAT5, AGPS, AGRN, AGTPBP1, AGTRAP, AHCTF1, AHCY, AHCYL1, AHCYL2, AHDC1, AHI1, AHNAK2, AHSA1, AHSA2P, AIDA, AIF1L, AIFM1, AIFM2,
AIG1, AIMP2, AIP, AIRIM, AJUBA, AK1, AK2, AK4, AK6, AK7, AK9, AKAP1, AKAP11, AKAP12, AKAP13, AKAP17A, AKAP3, AKAP7, AKAP8, AKAP8L, AKAP9, AKIP1, AKIRIN1, AKIRIN2, AKR1A1,
AKR1D1, AKR7A2, AKT1, AKT1S1, AKT2, AKTIP, ALAD, ALAS1, ALCAM, ALDH16A1, ALDH18A1, ALDH1A3, ALDH1B1, ALDH2, ALDH3A2, ALDH4A1, ALDH5A1, ALDH6A1, ALDH7A1, ALDH9A1, ALDOA, ALDOC, ALG1, ALG10, ALG10B,
ALG11, ALG12, ALG14, ALG2, ALG3, ALG5, ALG6, ALG8, ALG9, ALKBH1, ALKBH2, ALKBH3, ALKBH4, ALKBH5, ALKBH6, ALKBH7, ALKBH8, ALMS1, ALPK1, ALS2, ALS2CL, ALYREF, AMACR, AMBRA1, AMD1,
AMDHD1, AMDHD2, AMER1, AMFR, AMIGO2, AMMECR1, AMMECR1L, AMN1, AMOT, AMOTL2, AMPD3, AMZ2, ANAPC1, ANAPC10, ANAPC11, ANAPC13, ANAPC15, ANAPC16, ANAPC2, ANAPC4, ANAPC5, ANAPC7, ANG, ANGEL2, ANGPTL4,
ANGPTL6, ANK2, ANK3, ANKDD1A, ANKEF1, ANKFY1, ANKH, ANKHD1, ANKHD1-EIF4EBP3, ANKIB1, ANKLE2, ANKMY1, ANKMY2, ANKRA2, ANKRD10, ANKRD11, ANKRD12, ANKRD13A, ANKRD13B, ANKRD13C, ANKRD13C-DT, ANKRD13D, ANKRD16, ANKRD17, ANKRD18A,
ANKRD22, ANKRD23, ANKRD24, ANKRD26, ANKRD28, ANKRD29, ANKRD31, ANKRD33B, ANKRD34A, ANKRD36, ANKRD36B, ANKRD36C, ANKRD37, ANKRD39, ANKRD40, ANKRD42, ANKRD44, ANKRD46, ANKRD49, ANKRD50, ANKRD52, ANKRD54, ANKRD6, ANKRD63, ANKRD9,
ANKS1A, ANKS3, ANKS6, ANKUB1, ANKZF1, ANLN, ANO1, ANO10, ANO5, ANO6, ANO8, ANO9, ANP32A, ANP32B, ANP32E, ANTKMT, ANTXR1, ANTXRL, ANXA1, ANXA11, ANXA2, ANXA2R, ANXA3, ANXA4, ANXA5,
ANXA6, ANXA7, AOPEP, AP1AR, AP1B1, AP1G1, AP1M1, AP1M2, AP1S1, AP1S2, AP1S3, AP2A1, AP2A2, AP2B1, AP2M1, AP2S1, AP3B1, AP3D1, AP3M1, AP3S1, AP3S2, AP4B1, AP4E1, AP4M1, AP4S1,
AP5B1, AP5M1, AP5S1, AP5Z1, APAF1, APBA1, APBA3, APBB1, APBB2, APBB3, APC, APC2, APEH, APEX1, APEX2, API5, APIP, APLF, APLN, APLP1, APLP2, APMAP, APOA2, APOBEC3C, APOBEC3D,
APOBEC3G, APOL2, APOLD1, APOO, APOOL, APP, APPBP2, APPL1, APPL2, APRT, APTX, AQP11, AQR, ARAF, ARAP1, ARAP2, ARAP3, ARB2A, ARC, ARCN1, AREG, AREL1, ARF1, ARF3, ARF4,
ARF5, ARF6, ARFGAP1, ARFGAP2, ARFGEF1, ARFGEF2, ARFGEF3, ARFIP1, ARFIP2, ARFRP1, ARG2, ARGLU1, ARHGAP1, ARHGAP10, ARHGAP12, ARHGAP17, ARHGAP18, ARHGAP19, ARHGAP21, ARHGAP22, ARHGAP24, ARHGAP26, ARHGAP27, ARHGAP29, ARHGAP31,
ARHGAP32, ARHGAP4, ARHGAP40, ARHGAP42, ARHGAP44, ARHGAP45, ARHGAP5, ARHGAP8, ARHGAP9, ARHGDIA, ARHGEF1, ARHGEF10L, ARHGEF11, ARHGEF12, ARHGEF16, ARHGEF17, ARHGEF18, ARHGEF19, ARHGEF2, ARHGEF25, ARHGEF28, ARHGEF3, ARHGEF37, ARHGEF39, ARHGEF4,
ARHGEF40, ARHGEF9, ARID1A, ARID1B, ARID2, ARID3A, ARID3B, ARID3C, ARID4A, ARID4B, ARID5A, ARID5B, ARIH1, ARIH2, ARIH2OS, ARK2N, ARL1, ARL13B, ARL14EP, ARL15, ARL16, ARL2, ARL2-SNX15, ARL2BP, ARL3,
ARL4A, ARL4C, ARL4D, ARL5A, ARL5B, ARL6, ARL6IP1, ARL6IP4, ARL6IP5, ARL6IP6, ARL8A, ARL8B, ARMC1, ARMC10, ARMC2, ARMC3, ARMC5, ARMC6, ARMC7, ARMC8, ARMC9, ARMCX5, ARMH1, ARMH3, ARMH4,
ARNT, ARNT2, ARPC1A, ARPC1B, ARPC2, ARPC3, ARPC4, ARPC4-TTLL3, ARPC5, ARPC5L, ARPIN, ARPIN-AP3S2, ARRB1, ARRB2, ARRDC1, ARRDC2, ARRDC3, ARRDC4, ARSA, ARSD, ARSJ, ARSK, ART5, ARV1, ARVCF,
ASAH1, ASAH2B, ASAP1, ASAP2, ASAP3, ASB1, ASB13, ASB6, ASB7, ASB8, ASCC1, ASCC2, ASCC3, ASDURF, ASF1A, ASF1B, ASH1L, ASH2L, ASIC1, ASL, ASMTL, ASNS, ASNSD1, ASPH, ASPHD1,
ASPHD2, ASPM, ASPNAT, ASPSCR1, ASRGL1, ASS1, ASXL1, ASXL2, ATAD1, ATAD2, ATAD2B, ATAD3A, ATAD3B, ATAD5, ATAT1, ATE1, ATF1, ATF2, ATF3, ATF4, ATF5, ATF6, ATF6B, ATF7, ATF7-NPFF,
ATF7IP, ATF7IP2, ATG10, ATG101, ATG12, ATG13, ATG14, ATG16L2, ATG2A, ATG2B, ATG3, ATG4A, ATG4B, ATG4C, ATG4D, ATG5, ATG7, ATG9A, ATIC, ATL1, ATL2, ATL3, ATM, ATMIN, ATN1,
ATOSA, ATOSB, ATOX1, ATP10D, ATP11A, ATP11B, ATP13A1, ATP13A2, ATP13A4, ATP1A1, ATP1B1, ATP1B3, ATP23, ATP2A1, ATP2A2, ATP2A3, ATP2B1, ATP2C1, ATP2C2, ATP5F1A, ATP5F1B, ATP5F1C, ATP5F1D, ATP5F1E, ATP5IF1,
ATP5MC1, ATP5MC3, ATP5ME, ATP5MF, ATP5MF-PTCD1, ATP5MG, ATP5MJ, ATP5MK, ATP5PB, ATP5PD, ATP5PF, ATP5PO, ATP6AP1, ATP6AP1L, ATP6V0A1, ATP6V0A2, ATP6V0C, ATP6V0D1, ATP6V0E1, ATP6V1A, ATP6V1B2, ATP6V1C1, ATP6V1D, ATP6V1E1, ATP6V1E2,
ATP6V1F, ATP6V1G1, ATP6V1H, ATP7B, ATP8A1, ATP8B1, ATP8B2, ATP8B3, ATP8B4, ATP9A, ATP9B, ATPAF1, ATPAF2, ATPSCKMT, ATR, ATRAID, ATRIP, ATRN, ATRX, ATXN1, ATXN10, ATXN1L, ATXN2, ATXN2L, ATXN3,
ATXN7, ATXN7L1, ATXN7L2, ATXN7L3, ATXN7L3B, AUH, AUNIP, AUP1, AURKA, AURKAIP1, AURKB, AVEN, AVL9, AVPI1, AXIN1, AXL, AZI2, AZIN1, AZIN2, B3GALNT1, B3GALNT2, B3GALT6, B3GAT3, B3GLCT, B3GNT2,
B3GNT3, B3GNT4, B3GNT5, B3GNT9, B4GALNT1, B4GALNT3, B4GALNT4, B4GALT1, B4GALT2, B4GALT3, B4GALT4, B4GALT5, B4GALT6, B4GALT7, B4GAT1, B9D1, B9D2, BABAM1, BACE1, BACE2, BACH1, BACH2, BAD, BAG1, BAG2,
BAG3, BAG4, BAG5, BAHCC1, BAIAP2, BAIAP2L1, BAIAP3, BAK1, BAMBI, BANF1, BANK1, BAP1, BAP18, BARD1, BARX2, BATF2, BATF3, BAX, BAZ1A, BAZ1B, BAZ2A, BAZ2B, BBC3, BBIP1, BBLN,
BBOF1, BBS1, BBS10, BBS12, BBS2, BBS4, BBS5, BBS7, BBS9, BBX, BCAM, BCAP29, BCAP31, BCAR3, BCAS2, BCAS3, BCAS4, BCAT2, BCCIP, BCDIN3D, BCKDHA, BCKDHB, BCKDK, BCL10, BCL11B,
BCL2, BCL2L1, BCL2L11, BCL2L12, BCL2L13, BCL2L2, BCL3, BCL6, BCL7B, BCL7C, BCL9, BCL9L, BCLAF1, BCOR, BCORL1, BCS1L, BDKRB2, BDNF, BECN1, BEGAIN, BEND3, BEND6, BEND7, BEST1, BET1,
BET1L, BEX2, BEX3, BFAR, BFSP1, BHLHA9, BHLHE40, BHLHE41, BICD1, BICD2, BICDL1, BICDL2, BICRA, BICRAL, BIK, BIN1, BIN3, BIRC2, BIRC3, BIRC5, BIRC6, BIVM, BIVM-ERCC5, BKGD, BLCAP,
BLM, BLMH, BLOC1S1, BLOC1S2, BLOC1S3, BLOC1S4, BLOC1S5, BLOC1S5-TXNDC5, BLOC1S6, BLTP1, BLTP2, BLTP3A, BLTP3B, BLVRA, BLVRB, BLZF1, BMAL1, BMAL2, BMF, BMI1, BMP1, BMP2K, BMP4, BMP6, BMP7,
BMP8A, BMP8B, BMPR1A, BMPR2, BMS1, BNIP1, BNIP3, BNIP3L, BOD1, BOD1L1, BOLA1, BOLA3, BOP1, BORA, BORCS5, BORCS6, BORCS7, BORCS7-ASMT, BORCS8, BPGM, BPHL, BPNT2, BPTF, BRAF, BRAP,
BRAT1, BRCA1, BRCA2, BRCC3, BRD1, BRD10, BRD2, BRD3, BRD3OS, BRD4, BRD7, BRD8, BRD9, BRF1, BRF2, BRI3, BRI3BP, BRINP3, BRIP1, BRIX1, BRK1, BRME1, BRMS1, BRMS1L, BROX,
BRPF1, BRPF3, BRSK1, BRWD1, BRWD3, BSDC1, BSG, BSN, BSPRY, BTAF1, BTBD1, BTBD10, BTBD19, BTBD3, BTBD6, BTBD7, BTBD8, BTBD9, BTC, BTD, BTF3, BTF3L4, BTG1, BTG2, BTG3,
BTK, BTN2A1, BTN2A2, BTNL9, BTRC, BUB1, BUB1B, BUB3, BUD13, BUD23, BUD31, BYSL, BZW1, BZW2, C10orf143, C11orf24, C11orf65, C11orf68, C11orf71, C11orf98, C12orf43, C12orf60, C12orf76, C14orf119, C14orf132,
C14orf93, C15orf40, C15orf61, C16orf46, C16orf86, C16orf95, C17orf100, C17orf113, C17orf75, C18orf21, C18orf32, C18orf54, C19orf12, C19orf25, C19orf33, C19orf38, C19orf44, C19orf47, C19orf48P, C19orf73, C19orf81, C1D, C1GALT1, C1GALT1C1, C1orf122,
C1orf159, C1orf174, C1orf198, C1orf21, C1orf232, C1orf35, C1orf50, C1orf52, C1orf53, C1orf74, C1QBP, C1QL4, C1QTNF6, C1RL, C21orf58, C21orf91, C22orf23, C22orf39, C22orf46P, C2CD2, C2CD2L, C2CD3, C2CD5, C2orf15, C2orf42,
C2orf68, C2orf69, C2orf72, C2orf76, C2orf78, C2orf81, C2orf92, C3orf38, C3orf52, C3orf80, C4orf33, C4orf36, C4orf46, C5AR1, C5orf15, C5orf22, C5orf24, C5orf34, C5orf63, C6orf120, C6orf132, C6orf141, C6orf47, C6orf52, C6orf62,
C7orf25, C8G, C8orf33, C8orf44, C8orf58, C8orf76, C8orf82, C9, C9orf40, C9orf43, C9orf72, C9orf78, C9orf85, CA11, CA12, CA13, CA2, CA8, CAAP1, CAB39, CAB39L, CABCOCO1, CABLES1, CABLES2, CABP1,
CACFD1, CACHD1, CACNA1A, CACNA1S, CACNA2D2, CACNA2D4, CACNB1, CACNB2, CACTIN, CACUL1, CACYBP, CAD, CADPS2, CAGE1, CALB2, CALCOCO1, CALCOCO2, CALD1, CALHM2, CALM1, CALM2, CALM3, CALR, CALR3, CALU,
CAMK1, CAMK2D, CAMK2G, CAMK2N1, CAMKK2, CAMKMT, CAMLG, CAMSAP1, CAMSAP2, CAMSAP3, CAMTA1, CAMTA2, CAND1, CANT1, CANX, CAP1, CAP2, CAPG, CAPN1, CAPN10, CAPN15, CAPN2, CAPN3, CAPN5, CAPN7,
CAPNS1, CAPRIN1, CAPRIN2, CAPS2, CAPZA1, CAPZB, CARD10, CARD19, CARD8, CARF, CARHSP1, CARINH, CARM1, CARMIL1, CARMIL3, CARNMT1, CARS2, CASC3, CASD1, CASK, CASKIN1, CASKIN2, CASP2, CASP3, CASP6,
CASP7, CASP8, CASP9, CASTOR1, CASTOR3P, CASZ1, CAT, CATSPERD, CATSPERE, CATSPERQ, CAV1, CAV2, CAVIN1, CAVIN3, CBARP, CBFA2T2, CBFB, CBL, CBLB, CBLC, CBLL1, CBLN3, CBR4, CBX1, CBX2,
CBX3, CBX4, CBX5, CBX6, CBX7, CBY1, CC2D1A, CC2D1B, CC2D2B, CCAR1, CCAR2, CCDC102A, CCDC102B, CCDC106, CCDC107, CCDC110, CCDC112, CCDC117, CCDC12, CCDC121, CCDC122, CCDC124, CCDC126, CCDC127, CCDC134,
CCDC137, CCDC138, CCDC14, CCDC142, CCDC148, CCDC15, CCDC150, CCDC157, CCDC159, CCDC163, CCDC171, CCDC174, CCDC175, CCDC18, CCDC184, CCDC186, CCDC191, CCDC22, CCDC24, CCDC25, CCDC28A, CCDC28A-AS1, CCDC3, CCDC32, CCDC34,
CCDC38, CCDC40, CCDC43, CCDC47, CCDC50, CCDC51, CCDC57, CCDC59, CCDC6, CCDC61, CCDC63, CCDC66, CCDC68, CCDC69, CCDC7, CCDC71, CCDC71L, CCDC77, CCDC78, CCDC82, CCDC85B, CCDC85C, CCDC86, CCDC87, CCDC88A,
CCDC88B, CCDC88C, CCDC9, CCDC90B, CCDC91, CCDC92, CCDC93, CCDC97, CCDC9B, CCHCR1, CCL27, CCM2, CCM2L, CCN1, CCN2, CCN3, CCNA2, CCNB1, CCNB1IP1, CCNB2, CCNB3, CCNC, CCND1, CCND3, CCNDBP1,
CCNE1, CCNE2, CCNF, CCNG1, CCNG2, CCNH, CCNI, CCNI2, CCNJ, CCNK, CCNL1, CCNL2, CCNO, CCNT1, CCNT2, CCNY, CCNYL1, CCP110, CCR3, CCS, CCSAP, CCSER1, CCSER2, CCT2, CCT3,
CCT4, CCT5, CCT6A, CCT6B, CCT7, CCT8, CD109, CD151, CD164, CD164L2, CD22, CD274, CD276, CD2AP, CD2BP2, CD320, CD40, CD44, CD46, CD55, CD58, CD59, CD63, CD70, CD72,
CD81, CD82, CD99L2, CDA, CDADC1, CDAN1, CDC123, CDC14B, CDC16, CDC20, CDC20B, CDC23, CDC25A, CDC25B, CDC25C, CDC26, CDC27, CDC34, CDC37, CDC37L1, CDC40, CDC42, CDC42BPA, CDC42BPB, CDC42BPG,
CDC42EP1, CDC42EP2, CDC42EP3, CDC42EP4, CDC42SE1, CDC45, CDC50A, CDC5L, CDC6, CDC7, CDC73, CDCA2, CDCA3, CDCA4, CDCA5, CDCA7, CDCA7L, CDCA8, CDCP1, CDH1, CDH15, CDH22, CDH24, CDH3, CDHR2,
CDHR3, CDIN1, CDIPT, CDK1, CDK10, CDK11A, CDK11B, CDK12, CDK13, CDK14, CDK17, CDK18, CDK19, CDK2, CDK20, CDK2AP1, CDK2AP2, CDK4, CDK5, CDK5R1, CDK5R2, CDK5RAP1, CDK5RAP2, CDK5RAP3, CDK6,
CDK7, CDK8, CDK9, CDKAL1, CDKL1, CDKL2, CDKL3, CDKL5, CDKN1A, CDKN1B, CDKN1C, CDKN2A, CDKN2AIP, CDKN2B, CDKN2C, CDKN2D, CDKN3, CDNF, CDON, CDPF1, CDR2, CDR2L, CDS1, CDS2, CDT1,
CDV3, CEBPA, CEBPB, CEBPG, CEBPZ, CEBPZOS, CECR2, CELF1, CELF4, CELF5, CELSR1, CELSR2, CELSR3, CEMIP, CEMIP2, CEMP1, CENATAC, CENPA, CENPB, CENPBD1P, CENPC, CENPE, CENPF, CENPH, CENPI,
CENPK, CENPL, CENPM, CENPN, CENPO, CENPP, CENPQ, CENPS, CENPS-CORT, CENPT, CENPU, CENPV, CENPW, CEP104, CEP112, CEP120, CEP126, CEP131, CEP135, CEP152, CEP162, CEP170, CEP170B, CEP19, CEP192,
CEP20, CEP250, CEP290, CEP295, CEP350, CEP41, CEP43, CEP44, CEP55, CEP57, CEP57L1, CEP63, CEP68, CEP70, CEP76, CEP78, CEP83, CEP85, CEP89, CEP95, CEP97, CEPT1, CERK, CERS2, CERS5,
CERT1, CES2, CES3, CETN2, CETN3, CFAP119, CFAP184, CFAP20, CFAP20DC, CFAP210, CFAP263, CFAP298, CFAP298-TCP10L, CFAP36, CFAP410, CFAP418, CFAP43, CFAP52, CFAP57, CFAP61, CFAP68, CFAP69, CFAP74, CFAP92, CFAP95,
CFAP96, CFAP97, CFAP97D1, CFAP99, CFDP1, CFL1, CFL2, CFLAR, CGGBP1, CGRRF1, CHAC1, CHAC2, CHAF1A, CHAF1B, CHAMP1, CHCHD1, CHCHD10, CHCHD2, CHCHD3, CHCHD4, CHCHD5, CHCHD6, CHCHD7, CHCT1, CHD1,
CHD1L, CHD2, CHD3, CHD4, CHD6, CHD7, CHD8, CHD9, CHDH, CHEK1, CHEK2, CHERP, CHIC2, CHID1, CHKA, CHKB, CHKB-CPT1B, CHLSN, CHM, CHML, CHMP1A, CHMP1B, CHMP2A, CHMP2B, CHMP3,
CHMP4A, CHMP4B, CHMP4C, CHMP5, CHMP6, CHN1, CHN2, CHORDC1, CHP1, CHPF, CHPF2, CHRAC1, CHRNA1, CHRNA5, CHRNA7, CHST12, CHST13, CHST14, CHST15, CHST2, CHST3, CHST6, CHST7, CHSY1, CHSY3,
CHTF18, CHTF8, CHTOP, CHUK, CHURC1, CHURC1-FNTB, CIAO1, CIAO2A, CIAO2B, CIAO3, CIAPIN1, CIB1, CIB2, CIBAR1, CIC, CILK1, CILP2, CIMAP3, CIMIP2C, CIMIP6, CINP, CIP2A, CIPC, CIRBP, CIRSR,
CISD1, CISD2, CISH, CIT, CITED1, CITED2, CITED4, CIZ1, CKAP2, CKAP2L, CKAP4, CKAP5, CKB, CKLF, CKLF-CMTM1, CKS1B, CKS2, CLASP1, CLASP2, CLASRP, CLBA1, CLCC1, CLCF1, CLCN2, CLCN3,
CLCN4, CLCN5, CLCN6, CLCN7, CLDN23, CLDN3, CLDN4, CLDN6, CLDN7, CLDND1, CLEC16A, CLGN, CLHC1, CLIC4, CLINT1, CLIP1, CLIP2, CLK1, CLK2, CLK3, CLMB, CLMN, CLN3, CLN5, CLN6,
CLN8, CLNS1A, CLOCK, CLPB, CLPP, CLPTM1, CLPTM1L, CLPX, CLSPN, CLTA, CLTB, CLTC, CLTCL1, CLU, CLUH, CLYBL, CMAS, CMBL, CMC1, CMC2, CMC4, CMIP, CMPK1, CMSS1, CMTM4,
CMTM6, CMTM7, CMTM8, CMTR1, CMTR2, CNBD2, CNBP, CNDP2, CNGA1, CNGA4, CNIH1, CNIH3, CNIH4, CNKSR1, CNKSR3, CNN2, CNN3, CNNM2, CNNM3, CNNM4, CNOT1, CNOT10, CNOT11, CNOT12, CNOT2,
CNOT3, CNOT4, CNOT6, CNOT6L, CNOT7, CNOT8, CNOT9, CNP, CNPPD1, CNPY2, CNPY3, CNPY4, CNST, CNTD1, CNTLN, CNTRL, CNTROB, COA1, COA3, COA4, COA5, COA6, COA7, COA8, COASY,
COBL, COG1, COG2, COG3, COG4, COG5, COG6, COG7, COG8, COIL, COL12A1, COL13A1, COL18A1, COL4A3, COL4A4, COL4A5, COL4A6, COL6A1, COL6A2, COL9A3, COLGALT1, COMMD1, COMMD10, COMMD2, COMMD3,
COMMD3-BMI1, COMMD4, COMMD5, COMMD6, COMMD8, COMMD9, COMT, COMTD1, COP1, COPA, COPB1, COPB2, COPE, COPG1, COPG2, COPRS, COPS2, COPS3, COPS4, COPS5, COPS6, COPS7A, COPS7B, COPS8, COPS9,
COPZ1, COQ10A, COQ10B, COQ2, COQ3, COQ4, COQ5, COQ6, COQ7, COQ8A, COQ8B, COQ9, CORO1A, CORO1B, CORO1C, CORO2A, CORO2B, CORO6, CORO7, COTL1, COX10, COX11, COX15, COX16, COX17,
COX18, COX19, COX20, COX4I1, COX5A, COX5B, COX6A1, COX6B1, COX7A2L, COX7B, COX7C, COX8A, COXFA4, COXFA4L2, CPAP, CPD, CPE, CPEB2, CPEB3, CPEB4, CPLANE1, CPLANE2, CPNE1, CPNE2, CPNE3,
CPNE7, CPNE8, CPOX, CPQ, CPS1, CPSF1, CPSF2, CPSF3, CPSF4, CPSF6, CPSF7, CPT1C, CPT2, CPTP, CR2, CRABP2, CRACD, CRACDL, CRADD, CRAMP1, CRAT, CRB3, CRBN, CRCP, CREB1,
CREB3, CREB3L2, CREB3L4, CREBBP, CREBL2, CREBRF, CREBZF, CREG1, CRELD1, CRELD2, CREM, CRIP1, CRIPAK, CRIPT, CRISPLD2, CRK, CRKL, CRLF1, CRLF3, CRLS1, CRPPA, CRTAP, CRTC1, CRTC2, CRTC3,
CRY1, CRY2, CRYBG1, CRYBG3, CRYL1, CRYZ, CRYZL1, CS, CSAD, CSE1L, CSGALNACT2, CSK, CSKMT, CSNK1A1, CSNK1D, CSNK1E, CSNK1G1, CSNK1G2, CSNK1G3, CSNK2A1, CSNK2A2, CSPG4, CSPP1, CSRNP1, CSRNP2,
CSRP1, CSRP2, CST6, CSTA, CSTB, CSTF1, CSTF2, CSTF2T, CSTF3, CSTPP1, CT62, CTBP1, CTBP2, CTBS, CTC1, CTCF, CTDNEP1, CTDSP1, CTDSP2, CTDSPL, CTDSPL2, CTF1, CTH, CTHRC1, CTIF,
CTNNA1, CTNNAL1, CTNNB1, CTNNBIP1, CTNNBL1, CTNND1, CTNS, CTPS1, CTPS2, CTR9, CTSA, CTSC, CTSL, CTSV, CTSZ, CTTN, CTTNBP2NL, CTU1, CTU2, CUEDC1, CUEDC2, CUL2, CUL3, CUL4A, CUL7,
CUL9, CUTC, CUX1, CWC15, CWC22, CWC25, CWC27, CWF19L1, CWF19L2, CXADR, CXCL1, CXCL16, CXCL2, CXCL3, CXorf38, CXorf58, CXXC1, CXXC4, CXXC5, CYB561, CYB561A3, CYB561D1, CYB561D2, CYB5B, CYB5D1,
CYB5D2, CYB5R1, CYB5R3, CYB5R4, CYB5R5, CYBA, CYBC1, CYBRD1, CYC1, CYCS, CYFIP2, CYLD, CYP1A1, CYP1B1, CYP20A1, CYP24A1, CYP2E1, CYP2R1, CYP2S1, CYP2U1, CYP39A1, CYP46A1, CYP4F11, CYP4F22, CYP4V2,
CYP51A1, CYREN, CYRIB, CYSRT1, CYSTM1, CYTH1, CYTH2, CYTH3, CZIB, D2HGDH, DAAM1, DAB1, DAB2, DAD1, DAGLA, DAGLB, DALRD3, DAO, DAP, DAP3, DAPK3, DARS2, DAXX, DAZAP1, DBF4,
DBF4B, DBI, DBN1, DBNDD2, DBNL, DBP, DBR1, DBT, DCAF1, DCAF10, DCAF11, DCAF13, DCAF15, DCAF16, DCAF17, DCAF5, DCAF6, DCAF7, DCAF8, DCAKD, DCBLD2, DCK, DCLK2, DCLRE1A, DCLRE1B,
DCLRE1C, DCP1A, DCP1B, DCP2, DCPH1, DCPS, DCTD, DCTN1, DCTN2, DCTN3, DCTN4, DCTN5, DCTN6, DCTPP1, DCUN1D1, DCUN1D2, DCUN1D3, DCUN1D4, DCUN1D5, DCXR, DDA1, DDAH1, DDAH2, DDB1, DDB2,
DDHD1, DDI2, DDIT3, DDIT4, DDIT4L, DDN, DDOST, DDRGK1, DDX1, DDX10, DDX11, DDX17, DDX18, DDX19A, DDX19B, DDX20, DDX21, DDX23, DDX25, DDX27, DDX28, DDX31, DDX39A, DDX39B, DDX3X,
DDX41, DDX42, DDX46, DDX47, DDX49, DDX5, DDX50, DDX51, DDX52, DDX54, DDX55, DDX56, DDX59, DDX6, DDX60, DDX60L, DEAF1, DECR1, DECR2, DEDD, DEDD2, DEF6, DEK, DELE1, DENND10,
DENND11, DENND1A, DENND1B, DENND2B, DENND2C, DENND2D, DENND3, DENND4A, DENND4B, DENND4C, DENND5A, DENND5B, DENND6A, DENND6B, DENR, DEPDC1, DEPDC1B, DEPDC4, DEPDC5, DEPDC7, DEPP1, DEPTOR, DERA, DERL1, DERL2,
DERPC, DESI1, DESI2, DET1, DEXI, DFFA, DFFB, DGAT1, DGCR2, DGCR6L, DGCR8, DGKA, DGKD, DGKE, DGKH, DGKQ, DGKZ, DGLUCY, DGUOK, DHCR24, DHCR7, DHDDS, DHDH, DHFR, DHFR2,
DHODH, DHPS, DHRS1, DHRS12, DHRS13, DHRS3, DHRS4, DHRS7B, DHRSX, DHTKD1, DHX15, DHX29, DHX30, DHX32, DHX33, DHX34, DHX35, DHX36, DHX37, DHX38, DHX40, DHX57, DHX8, DHX9, DIAPH1,
DIAPH2, DIAPH3, DICER1, DIDO1, DIMT1, DIO1, DIO3, DIP2A, DIP2B, DIP2C, DIPK1A, DIPK1B, DIPK2A, DIS3, DIS3L, DIS3L2, DISC1, DISP2, DISP3, DIXDC1, DKC1, DKK1, DKKL1, DLAT, DLD,
DLEU1, DLG1, DLG2, DLG4, DLGAP5, DLL4, DLST, DLX1, DLX2, DLX3, DLX4, DMAC2, DMAC2L, DMAP1, DMC1, DMGDH, DMTF1, DMTN, DMWD, DMXL1, DMXL2, DNA2, DNAAF1, DNAAF10, DNAAF11,
DNAAF19, DNAAF2, DNAAF5, DNAAF6, DNAAF8, DNAAF9, DNAH14, DNAH2, DNAI3, DNAI4, DNAI7, DNAJA1, DNAJA2, DNAJA3, DNAJA4, DNAJB1, DNAJB11, DNAJB14, DNAJB2, DNAJB4, DNAJB5, DNAJB9, DNAJC1, DNAJC10, DNAJC11,
DNAJC13, DNAJC14, DNAJC15, DNAJC16, DNAJC17, DNAJC18, DNAJC19, DNAJC2, DNAJC21, DNAJC24, DNAJC25, DNAJC25-GNG10, DNAJC27, DNAJC28, DNAJC3, DNAJC30, DNAJC4, DNAJC5, DNAJC7, DNAJC8, DNAL1, DNAL4, DNASE1, DNASE1L1, DNASE2,
DNLZ, DNM1, DNM1L, DNM2, DNM3, DNMBP, DNMT1, DNMT3A, DNMT3B, DNPEP, DNPH1, DNTTIP1, DNTTIP2, DOC2A, DOCK1, DOCK3, DOCK4, DOCK5, DOCK7, DOCK8, DOCK9, DOHH, DOK1, DOK4, DOLK,
DOLPP1, DONSON, DOP1A, DOP1B, DORIP1, DOT1L, DPAGT1, DPCD, DPF1, DPF2, DPF3, DPH1, DPH2, DPH3, DPH5, DPH6, DPH7, DPM1, DPM2, DPM3, DPP3, DPP4, DPP8, DPY19L1, DPY19L3,
DPY19L4, DPY30, DPYD, DPYSL3, DR1, DRAM1, DRAM2, DRAP1, DRAXIN, DRC10, DRC3, DRC4, DRC8, DRC9, DRG1, DRG2, DROSHA, DSC2, DSC3, DSCC1, DSE, DSG2, DSN1, DSP, DST,
DSTN, DSTYK, DTD1, DTD2, DTL, DTNB, DTNBP1, DTWD1, DTWD2, DTX2, DTX3L, DTYMK, DUOX1, DUOXA1, DUS1L, DUS3L, DUS4L, DUSP1, DUSP10, DUSP11, DUSP12, DUSP13B, DUSP16, DUSP18, DUSP19,
DUSP2, DUSP23, DUSP28, DUSP3, DUSP4, DUSP5, DUSP6, DUSP7, DUT, DVL1, DVL2, DVL3, DYM, DYNC1H1, DYNC1I2, DYNC1LI1, DYNC1LI2, DYNC2I1, DYNC2I2, DYNC2LI1, DYNLL1, DYNLL2, DYNLRB1, DYNLT1, DYNLT2B,
DYNLT3, DYNLT4, DYRK1A, DYRK2, DYRK3, DYRK4, DZANK1, DZIP1L, DZIP3, E2F1, E2F2, E2F3, E2F4, E2F5, E2F6, E2F7, E2F8, E4F1, EAF1, EAF2, EAPP, EARS2, EBAG9, EBF2, EBNA1BP2,
EBPL, ECD, ECE1, ECE2, ECHDC1, ECHDC2, ECI1, ECI2, ECPAS, ECSIT, ECT2, EDC3, EDC4, EDEM1, EDEM2, EDEM3, EDF1, EDN1, EDRF1, EEA1, EED, EEF1A1, EEF1A2, EEF1AKMT1, EEF1AKMT2,
EEF1AKMT3, EEF1AKMT4, EEF1AKMT4-ECE2, EEF1B2, EEF1D, EEF1E1, EEF1E1-BLOC1S5, EEF1G, EEF2, EEF2K, EEFSEC, EEIG1, EEIG2, EEPD1, EFCAB11, EFCAB14, EFCAB5, EFCAB6, EFCAB7, EFEMP2, EFHB, EFHC1, EFHD2, EFL1, EFNA1,
EFNA2, EFNA3, EFNA4, EFNB1, EFNB2, EFR3A, EFR3B, EFTUD2, EGFR, EGLN2, EGLN3, EGR1, EGR3, EGR4, EHBP1, EHBP1L1, EHD1, EHD2, EHD4, EHHADH, EHMT1, EI24, EID1, EID2B, EIF1,
EIF1AD, EIF1AX, EIF1B, EIF2A, EIF2AK1, EIF2AK2, EIF2AK3, EIF2AK4, EIF2B1, EIF2B2, EIF2B3, EIF2B4, EIF2B5, EIF2D, EIF2S1, EIF2S2, EIF2S3, EIF3A, EIF3B, EIF3D, EIF3E, EIF3G, EIF3H, EIF3I, EIF3J,
EIF3K, EIF3L, EIF3M, EIF4A1, EIF4A2, EIF4A3, EIF4B, EIF4E, EIF4E2, EIF4EBP1, EIF4EBP2, EIF4ENIF1, EIF4G1, EIF4G2, EIF4G3, EIF4H, EIF5, EIF5A, EIF5A2, EIF5B, EIF6, EIPR1, ELAC1, ELAC2, ELAPOR2,
ELAVL1, ELF1, ELF2, ELF3, ELF4, ELFN2, ELK1, ELK3, ELK4, ELL, ELL2, ELL3, ELMO3, ELMOD2, ELMOD3, ELOA, ELOB, ELOC, ELOF1, ELOVL1, ELOVL3, ELOVL5, ELOVL6, ELOVL7, ELP1,
ELP2, ELP3, ELP4, ELP5, ELP6, EMB, EMC1, EMC10, EMC2, EMC3, EMC4, EMC6, EMC7, EMC8, EMC9, EMD, EME1, EME2, EMG1, EMILIN2, EML1, EML2, EML4, EML5, EML6,
EMP1, EMP2, EMP3, EMSY, EMX1, EN2, ENAH, ENC1, ENDOD1, ENDOG, ENDOV, ENGASE, ENHO, ENKUR, ENO1, ENO3, ENO4, ENOPH1, ENOSF1, ENOX1, ENOX2, ENPP1, ENPP3, ENPP4, ENPP5,
ENSA, ENTPD2, ENTPD4, ENTPD5, ENTPD6, ENTPD7, ENTR1, ENTREP3, ENY2, EOGT, EP300, EP400, EP400P1, EPB41, EPB41L2, EPB41L4A, EPB41L4B, EPB41L5, EPC1, EPC2, EPCAM, EPG5, EPHA10, EPHA2, EPHB2,
EPHB3, EPHB4, EPHX1, EPHX4, EPM2AIP1, EPN1, EPN3, EPOR, EPPK1, EPRS1, EPS8, EPS8L1, ERAL1, ERAP1, ERBB2, ERBB3, ERBIN, ERC1, ERCC1, ERCC2, ERCC3, ERCC4, ERCC6, ERCC6L, ERCC6L2,
ERCC8, EREG, ERF, ERFE, ERG28, ERGIC1, ERGIC2, ERGIC3, ERH, ERI1, ERI2, ERI3, ERICH1, ERICH5, ERICH6, ERLEC1, ERLIN1, ERLIN2, ERMAP, ERMP1, ERN1, ERO1A, ERO1B, ERP29, ERP44,
ERRFI1, ERV3-1, ERVK3-1, ERVMER34-1, ESAM, ESCO1, ESD, ESF1, ESPL1, ESPN, ESR2, ESRP1, ESRP2, ESRRA, ESS2, ESYT1, ESYT2, ETAA1, ETF1, ETFA, ETFB, ETFDH, ETFRF1, ETHE1, ETNK1,
ETNK2, ETS1, ETS2, ETV2, ETV3, ETV4, ETV5, ETV6, EVA1C, EVI5, EVI5L, EVPL, EWSR1, EXD1, EXD2, EXD3, EXO1, EXOC1, EXOC2, EXOC3, EXOC3L1, EXOC4, EXOC5, EXOC6B, EXOC7,
EXOC8, EXOG, EXOSC1, EXOSC10, EXOSC2, EXOSC3, EXOSC4, EXOSC5, EXOSC6, EXOSC7, EXOSC8, EXOSC9, EXT1, EXT2, EXTL2, EYA2, EYA3, EZH1, EZH2, EZR, F11R, F12, F2, F2R, F2RL1,
F3, F8, FA2H, FAABTP, FAAH, FAAH2, FAAP20, FAAP24, FABP5, FADD, FADS1, FADS2, FAF1, FAF2, FAHD1, FAHD2A, FAIM, FAM107B, FAM110A, FAM110C, FAM111A, FAM114A1, FAM114A2, FAM117A, FAM117B,
FAM120A, FAM120AOS, FAM120C, FAM124A, FAM131A, FAM131C, FAM133B, FAM135A, FAM13A, FAM149A, FAM149B1, FAM151B, FAM156A, FAM161A, FAM161B, FAM162A, FAM168A, FAM168B, FAM169A, FAM171A1, FAM171A2, FAM171B, FAM174A, FAM174C, FAM185A,
FAM187A, FAM193A, FAM193B, FAM199X, FAM204A, FAM20B, FAM216A, FAM217B, FAM219A, FAM219B, FAM220A, FAM222A, FAM222B, FAM227A, FAM227B, FAM228B, FAM229B, FAM234A, FAM234B, FAM241A, FAM241B, FAM24B, FAM32A, FAM3A, FAM3C,
FAM43A, FAM47E, FAM53A, FAM53B, FAM53C, FAM76A, FAM76B, FAM78A, FAM81A, FAM86C1P, FAM89A, FAM89B, FAM8A1, FAM91A1, FANCA, FANCB, FANCC, FANCD2, FANCE, FANCG, FANCI, FANCL, FANCM, FANK1, FAR1,
FAR2, FARP2, FARS2, FARSB, FAS, FASN, FASTK, FASTKD1, FASTKD2, FASTKD3, FASTKD4, FASTKD5, FAT1, FAT4, FAU, FAXC, FBF1, FBH1, FBL, FBRS, FBXL12, FBXL13, FBXL14, FBXL16, FBXL17,
FBXL18, FBXL19, FBXL2, FBXL3, FBXL4, FBXL5, FBXL6, FBXL8, FBXL9P, FBXO11, FBXO15, FBXO16, FBXO17, FBXO2, FBXO21, FBXO22, FBXO24, FBXO27, FBXO28, FBXO3, FBXO30, FBXO31, FBXO32, FBXO33, FBXO34,
FBXO36, FBXO38, FBXO4, FBXO41, FBXO42, FBXO44, FBXO45, FBXO46, FBXO48, FBXO5, FBXO6, FBXO7, FBXO8, FBXW11, FBXW2, FBXW4, FBXW5, FBXW7, FBXW8, FBXW9, FCF1, FCHO2, FCHSD2, FCSK, FDPS,
FDX1, FDX2, FDXR, FECH, FEM1A, FEM1B, FEM1C, FEN1, FER, FER1L5, FERMT1, FERMT2, FERRY3, FGD1, FGD4, FGD6, FGF11, FGF18, FGF19, FGF2, FGF9, FGFBP3, FGFR1, FGFR1OP2, FGFR2,
FGFR3, FGFR4, FGGY, FH, FHDC1, FHIP1A, FHIP1B, FHIP2A, FHIP2B, FHIT, FHL3, FHOD1, FHOD3, FIBCD1, FIBP, FICD, FIG4, FIGNL1, FIMP1, FIP1L1, FIS1, FITM2, FIZ1, FJX1, FKBP10,
FKBP14, FKBP15, FKBP1A, FKBP1B, FKBP2, FKBP3, FKBP4, FKBP5, FKBP7, FKBP8, FKBP9, FKRP, FKTN, FLAD1, FLCN, FLII, FLNA, FLNB, FLOT2, FLT3, FLVCR1, FLYWCH1, FLYWCH2, FMC1, FMNL2,
FMO5, FMR1, FN3K, FN3KRP, FNBP1, FNBP1L, FNBP4, FNDC3A, FNDC3B, FNDC4, FNDC8, FNIP1, FNIP2, FNTA, FNTB, FOLR3, FOS, FOSB, FOSL1, FOSL2, FOXA3, FOXC1, FOXD1, FOXD3, FOXF1,
FOXH1, FOXJ2, FOXJ3, FOXK1, FOXK2, FOXL1, FOXM1, FOXN2, FOXN3, FOXN4, FOXO1, FOXO3, FOXO4, FOXO6, FOXP1, FOXP2, FOXP4, FOXRED1, FOXRED2, FPGT, FRA10AC1, FRAS1, FRAT1, FRAT2, FRK,
FRMD3, FRMD5, FRMD6, FRMD8, FRRS1, FRS2, FRS3, FRY, FRYL, FSAF1, FSCN1, FSCN2, FSD1, FSD1L, FSIP1, FSTL3, FTCDNL1, FTH1, FTL, FTSJ1, FUBP1, FUBP3, FUCA1, FUCA2, FUNDC2,
FURIN, FUS, FUT2, FUT4, FUT8, FUZ, FXN, FXR1, FXR2, FXYD5, FXYD7, FYCO1, FYN, FYRD1, FYTTD1, FZD1, FZD2, FZD3, FZD4, FZD5, FZD6, FZD7, FZD9, FZR1, G2E3,
G3BP1, G3BP2, G6PC3, G6PD, GAA, GAB1, GABARAP, GABARAPL1, GABARAPL2, GABPA, GABPB1, GABPB2, GABRE, GABRQ, GADD45A, GADD45B, GADD45GIP1, GAK, GAL3ST2, GALE, GALK2, GALM, GALNS, GALNT1, GALNT10,
GALNT11, GALNT12, GALNT18, GALNT4, GALNT7, GALNT9, GALR2, GALT, GAMT, GAN, GANAB, GANC, GAPDH, GAPVD1, GAR1, GAREM1, GAREM2, GARIN5A, GARS1, GART, GAS2, GAS2L1, GAS2L3, GASK1A, GATA2,
GATA3, GATA6, GATAD1, GATAD2A, GATAD2B, GATB, GATC, GATD1, GATM, GBA1, GBA2, GBF1, GBP3, GBX2, GCA, GCAT, GCC2, GCDH, GCFC2, GCH1, GCKR, GCLC, GCLM, GCN1, GCSH,
GDA, GDAP1, GDAP2, GDE1, GDF11, GDF15, GDF5, GDF9, GDI1, GDI2, GDPD1, GDPD5, GDPGP1, GEM, GEMIN2, GEMIN4, GEMIN5, GEMIN6, GEMIN7, GEMIN8, GEN1, GET1, GET3, GET4, GFER,
GFI1, GFI1B, GFM2, GFOD1, GFOD2, GFPT1, GGA1, GGA2, GGA3, GGCT, GGCX, GGH, GGN, GGNBP2, GGPS1, GHDC, GHITM, GHRHR, GID4, GID8, GIGYF1, GIGYF2, GIMAP2, GIN1, GINS1,
GINS2, GINS3, GINS4, GIPC1, GIPC2, GIPR, GIT1, GIT2, GJA3, GJB2, GJB3, GJC1, GK, GK5, GKAP1, GLA, GLB1, GLB1L, GLCCI1, GLCE, GLDC, GLE1, GLG1, GLI1, GLI4,
GLIPR1L1, GLIPR1L2, GLIPR2, GLMN, GLMP, GLO1, GLOD4, GLRA1, GLRX, GLRX2, GLRX3, GLRX5, GLS, GLT8D1, GLT8D2, GLTP, GLUD1, GLUL, GLYCTK, GLYR1, GMCL1, GMDS, GMEB1, GMEB2, GMFB,
GMFG, GMIP, GMNC, GMNN, GMPPA, GMPPB, GMPR, GMPR2, GMPS, GNA11, GNA12, GNA13, GNAI1, GNAI2, GNAI3, GNAQ, GNAS, GNAT2, GNAZ, GNB1, GNB1L, GNB2, GNB5, GNE, GNG10,
GNG12, GNG13, GNG3, GNG5, GNG7, GNL1, GNL2, GNL3, GNL3L, GNPAT, GNPDA1, GNPDA2, GNPNAT1, GNPTAB, GNPTG, GNS, GOLGA2, GOLGA3, GOLGA4, GOLGA5, GOLGA7, GOLGA8A, GOLGA8B, GOLGB1, GOLIM4,
GOLM1, GOLM2, GOLPH3, GOLPH3L, GOLT1B, GON4L, GOPC, GORAB, GORASP2, GOSR1, GOSR2, GOT1, GOT2, GPAA1, GPALPP1, GPAM, GPAT3, GPATCH11, GPATCH2, GPATCH2L, GPATCH3, GPATCH4, GPATCH8, GPBP1, GPBP1L1,
GPC1, GPC2, GPC4, GPCPD1, GPD1L, GPD2, GPHN, GPHRA, GPHRB, GPI, GPKOW, GPLD1, GPN1, GPN2, GPN3, GPR107, GPR108, GPR137, GPR137B, GPR137C, GPR143, GPR146, GPR148, GPR155, GPR157,
GPR160, GPR161, GPR173, GPR176, GPR180, GPR19, GPR21, GPR3, GPR37, GPR39, GPR63, GPR87, GPRC5A, GPRC5C, GPRIN1, GPS1, GPS2, GPT2, GPX1, GPX4, GPX8, GRAMD1B, GRAMD2A, GRAMD2B, GRAMD4
